microRNA: mmu-miR-1929-3p
Species: Mus musculus
Database: DIANA-TarBase v9

Targets supported by HITS-CLIP (1):
Abhd17c
